Gene list: Sensory neuropathy type 1
Species: Homo sapiens
Database: Enrichr library Rare Diseases AutoRIF Gene Lists
Set type: genes associated with a disease
Resource: https://amp.pharm.mssm.edu/geneshot/

Genes (168):
TLE5, OPA1, CXCL12, SBF2, TRPV1, WNK1, POMC, GLA, PTEN, PRDM12, GDNF, KY, STAT3, SPTLC2, IRS2, DNMT1, SPG7, CD19, MARCO, REN, DCTN1, AGTR2, CASP3, CIT, ARC,
TPM3, MME, PHYH, TRPV4, NGFR, GAP43, DST, LRSAM1, INS, UCHL1, MPZ, SFN, STH, ATXN1, ADM, GIP, MAG, TAT, NTRK1, GFAP, NAV1, APTX, DSP, LEPR, TFG,
IRS1, HBA1, SPTLC1, CCL2, VIP, FAAH, RET, GDAP1, CAV3, BDNF, IL10, ATL3, NF2, KIF1B, TNF, NODAL, HP, IRAK1, CA2, C7, FYB1, HSPB1, ITCH, GALR1, HSPB3,
TCF3, DYNC1H1, IGF1R, GALR2, KIF1A, NF1, NAPB, TTR, ACE, PNP, TG, FAP, EGFR, LAT, GK, PARP1, CXCR4, COX10, CNTNAP1, HSPB8, PALM, NINJ1, POLG, COIL, TRPA1,
C2, CNTF, APOA2, CRP, FURIN, SH3TC2, PGP, LITAF, VWF, SCD, ERBB2, CACNA2D1, FOS, GJB1, PMP22, TRAF6, PGC, PRPH, ACR, DDC, MFN2, ATL1, CST3, MTOR, SCN9A,
MTMR2, EGR2, ATF3, NDRG1, NEFL, IGHMBP2, PRX, CCR5, HK1, NRG1, DMPK, C3, LIPE, CAST, ELP1, TEKT3, GPI, RHO, FGF2, FGFR3, SOD1, GLP1R, BSCL2, GAN, WNK4,
GAL, SMN1, PTN, SOX10, IRAK2, PLEKHG4, NGF, MYC, MBP, LMNA, SRI, KRAS, TUBB3, FBXW10B, BAD, CACNA1H, LARS1, CD4
